# fetal cell line

Organism: Homo sapiens
Source: Harmonizome dataset TISSUES Text-mining Tissue Protein Expression Evidence Scores
Set type: tissue
Association: protein-tissue associations from automated text-mining of biomedical literature
Measurement: association by text-mining

Genes (338):
BDKRB1, CSNK2A1, TP53, NFYB, NFYA, KNG1, HES3, CDKN1A, NQO1, TGFB1, GUCY1A2, GUCY1B2, ATP23, DECR1, CHIC2, CRYZ, LOX, CDKN2A, PLAT, PLAAT4, GUCY2F, MGMT, GLB1, MIR4315-1, MIR4315-2,
CCT7, CCN2, SARS1, FBXO17, ROMO1, IFI6, SSBP2, GUCY1A1, MIR186, FDXR, CDK1, CDSN, CDK2, OLFML3, GUCY2C, NPR1, ELN, MCRS1, FN1, HNRNPA3, PAWR, GUCY1B1, GADD45A, DDIT4, RPL34,
HRAS, EP400, TNFRSF11B, SERPIND1, BGLAP, SOD2, FPR2, KIFC1, ATM, CYTH2, HSPA4, CDK6, NPL, PPM1B, JAML, CDK16, H2AZ1, MIB2, TRIM44, E2F3, HGF, SYNCRIP, POR, H3-7, H3-3B,
H3-3A, RPSA, VCL, KLF6, H2AC7, H2AC14, H2AC12, H2AJ, MACROH2A2, IL1B, H2AC17, H2AB2, H2AB1, H2AZ2, H2AC11, ALPG, ALPL, ALPP, SPARC, H2AC4, H2AC8, COL1A2, MACROH2A1, CASP3, HSF1,
TKFC, RAD23B, JUN, NPR2, POMP, CLPB, PTGS1, TGFBR1, H2AX, H4C2, H4C14, H4C8, H4C9, H4C1, H4C11, H4C12, H4C4, H4C5, H4C6, H4C3, H4C15, GABPB1, H4C16, H4C13, GGCT,
DNMT3B, HMOX1, BDKRB2, PCNA, LMNB2, PRKDC, PLG, SLC15A4, HARS1, PEA15, SRC, XPA, CAT, CCNB1, SMAD7, YWHAH, RND1, NASP, COL1A1, STAT2, MT1G, RRM2B, H2AC20, IBSP, H2AC19,
H2AC18, USP5, PSMA7, TERT, CALM3, CALM2, CALM1, MIR19A, IFIT2, ACTG1, HES2, BRMS1, NOS3, DHPS, SPTBN1, BRMS1L, DEFB103A, BAX, IDH2, SOX18, DNMT1, DUSP5, HOXD11, HMMR, MGAT4C,
CCNH, NPAS2, PRIM1, RAD51C, ODC1, UHRF1, E2F5, CDK4, ARHGAP18, SELENOS, HDAC8, BIK, RUNX2, IFI16, PDP1, DEFB103B, YWHAZ, STARD13, GAS1, RAP1GAP, PPM1D, LSR, SIX5, AATF, MYC,
TSC22D3, IDH1, CYBA, FOS, CRNN, IRF9, NUDT5, GMNN, ACTB, CLU, TAGLN, GUCY2D, SIRT1, IFIT1, HLCS, CCND3, ATF3, PTGS2, AKT1, XRCC4, INS, MMP2, NCSTN, RAPGEF3, EIF4E,
BMP2, CSN1S1, MTOR, PGM3, S100A4, UBE3A, EZH2, TP53INP1, PPP3CC, ADCY4, ADCY7, INPP5D, ADCY5, NPTXR, NCR3, ADCY1, ADCY9, ADCY3, MAP2K4, BNIP3, NDUFA5, ADCY10, ADCY8, MAP2K1, ADCY6,
EPHX2, FDX1, STAT5B, FES, ARHGAP35, NDUFB9, GSR, ANXA1, DDIT3, SLC40A1, TNFSF11, CTSC, ESR1, MAP4, RPTOR, FYN, MAG, SPP1, DIO2, CTSL, DEFB4A, TRAF3, CCN1, HLA-G, HAS2,
ATP7A, SFRP1, NFIB, NFIA, HAS1, GPX3, TWIST1, COMT, GPER1, MAP2, BMP6, CTSS, NF1, ESR2, PPIG, CYP2B6, MAPT, HSD3B1, RICTOR, ATIC, NOX4, LYVE1, CAMK2G, PSMC6, PDE5A,
LMX1A, CHEK1, DDAH1, PLD1, DDB1, ANXA5, PDE4A, CTSD, PTH, CDK7, VCAN, RAC2, CEACAM5, BACE1, SMAD6, SDHA, DUSP1, NDN, TGFB3, DUT, STAT1, CAV1, ITGB2, MIR210, KLF10,
PDIA3, BCKDHB, BCL2L1, HSP90AA1, EIF4EBP1, E2F1, CAMKK2, PCSK6, TRPV2, EP300, PXN, HAMP, NPAT
